Organism: Homo sapiens
Source: miEAA, miRTarBase mature

microRNAs (14):
- hsa-miR-106a-5p
- hsa-miR-181a-5p
- hsa-miR-181b-5p
- hsa-miR-181c-5p
- hsa-miR-1976
- hsa-miR-204-5p
- hsa-miR-335-5p
- hsa-miR-424-5p
- hsa-miR-4722-3p
- hsa-miR-484
- hsa-miR-6727-3p
- hsa-miR-6747-3p
- hsa-miR-6778-3p
- hsa-miR-9-5p

microRNA set: CDX2
